Compound: MZ2
Species: Homo sapiens
Database: Probes & Drugs

Targets (6):
- ELOB (elongin B): biochemical pActivity 7.14
- VHL (von Hippel-Lindau tumor suppressor): biochemical pActivity 7.14
- BRD4 (bromodomain containing 4): biochemical pActivity 7.57; cellular pActivity 8.0
- BRD3 (bromodomain containing 3): cellular pActivity 6.5
- ELOC (elongin C): biochemical pActivity 7.14
- BRD2 (bromodomain containing 2): cellular pActivity 6.7
